# voltage-gated chloride channel activity

Organism: Gallus gallus
Source: Gene Ontology annotations
Aspect: molecular function
Evidence codes: IBA biological aspect of ancestor; IEA electronic annotation

Enables the transmembrane transfer of a chloride ion by a voltage-gated channel. A voltage-gated channel is a channel whose open state is dependent on the voltage across the membrane in which it is embedded.

Genes annotated directly (2):
- CLCN1 (chloride voltage-gated channel 1): enables, IBA; IEA
- CLCNKB (chloride voltage-gated channel Kb): enables, IEA; IBA

Genes annotated directly: enables, IEA (6):
CLCN4, ANO6, CLCN2, ANO1, CLCN6, CLCN5

Identifier: GO:0005247
Synonyms: voltage gated chloride channel activity; voltage-dependent chloride channel activity
Parent terms: is a chloride channel activity; is a voltage-gated monoatomic anion channel activity
